Gene list: Enterocyte cholesterol metabolism
Species: Homo sapiens
Database: Harmonizome dataset WikiPathways Pathways 2024
Link: https://www.wikipathways.org/pathways/WP5333.html
Set type: pathway
Association: protein-pathway associations from curated pathways
Measurement: association by literature curation

Genes (36):
- ABCA1 (ATP binding cassette subfamily A member 1)
- ABCG5 (ATP binding cassette subfamily G member 5)
- ABCG8 (ATP binding cassette subfamily G member 8)
- ACAT2 (acetyl-CoA acetyltransferase 2)
- APOA1 (apolipoprotein A1)
- APOA4 (apolipoprotein A4)
- APOB (apolipoprotein B)
- CD36 (CD36 molecule (CD36 blood group))
- CYP51A1 (cytochrome P450 family 51 subfamily A member 1)
- DGAT1 (diacylglycerol O-acyltransferase 1)
- DHCR24 (24-dehydrocholesterol reductase)
- DHCR7 (7-dehydrocholesterol reductase)
- EBP (EBP cholestenol delta-isomerase)
- FABP2 (fatty acid binding protein 2)
- FDFT1 (farnesyl-diphosphate farnesyltransferase 1)
- FDPS (farnesyl diphosphate synthase)
- HMGCR (3-hydroxy-3-methylglutaryl-CoA reductase)
- HMGCS1 (3-hydroxy-3-methylglutaryl-CoA synthase 1)
- HSD17B7 (hydroxysteroid 17-beta dehydrogenase 7)
- IDI1 (isopentenyl-diphosphate delta isomerase 1)
- LBR (lamin B receptor)
- LDLR (low density lipoprotein receptor)
- LSS (lanosterol synthase)
- MGAT1 (alpha-1,3-mannosyl-glycoprotein 2-beta-N-acetylglucosaminyltransferase)
- MSMO1 (methylsterol monooxygenase 1)
- MTTP (microsomal triglyceride transfer protein)
- MVD (mevalonate diphosphate decarboxylase)
- MVK (mevalonate kinase)
- NPC1L1 (NPC1 like intracellular cholesterol transporter 1)
- NSDHL (NAD(P) dependent 3-beta-hydroxysteroid dehydrogenase NSDHL)
- PMVK (phosphomevalonate kinase)
- SAR1B (secretion associated Ras related GTPase 1B)
- SC5D (sterol-C5-desaturase)
- SLC27A4 (solute carrier family 27 member 4)
- SQLE (squalene epoxidase)
- TM7SF2 (transmembrane 7 superfamily member 2)
